HCT116
Homo sapiens, Harmonizome dataset Achilles Cell Line Gene Essentiality Profiles

Human colon colorectal carcinoma cell line from a male organism. Human colon carcinoma cell line; established from the primary colon carcinoma of an adult man. (BRENDA Tissue and Enzyme Source Ontology, BTO_0001109)

Set type: cell line
Association: gene-cell line associations by sensitivity of cell line to gene knockdown
Measurement: relative cell proliferation

Increased fitness (325):
MTOR MST1R PIK3CA ACSS1 NEK5 GTF2I AKT1 EIF4E EIF4G1 THOC7 PIK3CB PDPK1 H3C1 EIF2AK2 PRKD1 AFF1 TUBD1 PRKD3 CDK10 FGF22 CBX6 COX6B1 CRKL AKT2 MAPK1
ACVRL1 EIF4B TGFBR3 CDK6 MAP3K12 SENP5 ZNF275 MAP3K7 HNRNPR FYN PRKAA1 SDR16C5 TPR PHKG1 PI4KB KDR MELK CHEK2 PHKB CHUK SGK1 MEX3B MAP3K11 RIOK1 MAN2A1
YES1 H2BC13 ATP6V1H IGF1R STK32C PPP1R16A PLXNA1 RPS6KC1 TNFRSF8 PAPSS2 BRSK2 AKT3 ERBB3 TWF2 ARPC2 ZNF432 LRPPRC HCK JAK3 KCNN1 ABCC5 STK3 DNAJA3 LRRK2 TRIM62
NME7 ZNF140 MYO3A TESK2 PRKCQ CDK11B IL36A AXIN2 GSK3A PAK2 MAPKAP1 BCL2L13 TP53RK PRKACG SLC39A1 LOC286297 BRD4 ZBTB40 HASPIN GRK1 NPR2 INSR TK1 CSGALNACT1 CDKL1
ILK TCERG1L MAPK14 CHEK1 RCN2 FGFR3 GALK2 DNAJC6 TLE1 CSNK1E ERBB2 PGK2 EPHA7 PAK5 CAMK2G NTRK3 MPL PIP5KL1 SLC18A2 AK8 PRKCZ KAT14 CASP8AP2 IFNGR1 ATP6V0E2
TPM2 SPDEF CTDNEP1 PRKG1 RPS6KA3 RPS6KB1 PLD6 LPCAT2 COX7A1 PRKG2 GTF3C1 SBK1 BTK CASK TRRAP VILL TNFSF11 STRN3 PRSS36 RRM2 MAP3K2 OXSR1 WNK3 BAG4 PMVK
SKIL PCK1 LEFTY2 ALX3 ACVR1 CHEK2P2 SYNPR CAMK1G TGFBR1 OR52W1 PRKACA MAP3K15 MAP3K1 HNRNPAB CNKSR2 AP4S1 ZNF497 MYC LYN SPPL2A NDN TAF1A AGBL2 IL13 NDST1
STK35 GAD2 RC3H2 PRP4K MAPKAPK5 AHCTF1 HS6ST1 SMG1 GDF10 EPB41L1 INKA2 EIF2AK3 CALM2 MLLT1 ADAM28 FBXO11 NPTN ABL1 RBBP6 PDXK LOC390877 MAPK13 FRK SULT4A1 MAP2K6
EPHA4 RAB28 KIF13B ZZEF1 CERT1 DTX2 DEFA3 SLC17A7 TRIM24 ASRGL1 CAMKV NUDT13 PIK3C2G PLXNB1 AP1G1 AK3 CPA1 GH1 CYP27C1 RPN1 ZNF692 ZNF566 RASL10A NTRK1 CYP8B1
KIF1B FGF12 ACACA MAPKBP1 RET ADCK1 GNA13 ADRB2 CALML5 GDF11 PSKH1 IPMK GABBR2 CRELD1 CST4 ATP6V0C NECTIN4 MAPKAPK2 KIR3DS1 CKS2 CADM3 BCAR3 FOXS1 SREBF2 PIM1
HGS AGAP6 HOXD11 RPS6KA4 WHR1 SRM CSNK1A1 SCGB1A1 LCK CDK2 KCNV1 MUSK ALG8 ZNF696 HSD17B2 COQ8A CD96 PKN3 NME4 S100B MET EBP AK2 RPS6KA1 GUCY2C
TAF3 ARF4 IL22 FN3K AMDHD2 PCDH17 PIK3CG CDKL3 TRPC4 ATP1A3 MBNL1 RBKS ADGRE2 XYLB ATP2A2 PBK CDC7 HS3ST5 CDKL4 HUNK ENO1 PI4KA MAP3K21 PLOD3 LOC442028
KNG1 PIK3R5 VARS1 GLYR1 KIT NME3 RHEB MAST4 TPCN2 TWF1 ZWILCH AK1 PI4KAP1 ALPG DMRT1 SYNRG PIP4K2C SPHK1 CSNK1G3 FPGS ATP2C2 TRIM31 BUB1B PPP3CA GLYCTK

Decreased fitness (310):
LYRM7, PDHA1, PCDHB14, KISS1R, PPIL1, SAFB, CWC15, RNF113A, CHFR, SLC10A4, PCDHA2, FXR2, ZNF626, MED26, DNAJC10, PKD2L1, TMED3, ZBTB24, ARG1, B4GALT7, GJA3, IDH3B, SLC9A8, PGM1, LTBR,
FBXO3, CPM, DDX27, CUTC, MCM3, ADAMDEC1, PRPF38B, WFDC5, ARHGEF2, DDX5, CRNN, HNRNPH1, SUB1, NAA25, ARF5, KRT12, ZCCHC9, TRIM49, KPNA3, PCDHAC1, ATP6V1E2, PDE4DIP, IFT54, MAB21L2, MED30,
CRYBB2, JUNB, ARHGDIB, AMD1, NOP16, FUS, ABCB5, RSPH1, H4C16, NFKBIA, CSTB, RFC2, CASP8, PDE6B, MAT1A, H2AC17, CCDC12, BCLAF3, USP54, PCDHA6, MED17, H2AC15, DGCR2, MYL7, HIC1,
FCGR2A, ARID3A, MC3R, PHACTR1, POT1, KCNE1, EMP2, DIAPH2, KRT23, ZNF236, LUC7L2, LENG8, FRAS1, MC4R, ZNF737, RBM10, LZIC, TMED7, HLA-DRB1, FCRLA, DDX19B, HNRNPL, POLD1, NPC2, EXOSC4,
UTP4, RBBP4, PDP1, ZC3HC1, TRIP13, FBXW2, EIF6, TSHZ3, MCHR1, SLC5A3, ESX1, CD1C, ACOT12, RNF138, ANP32B, IREB2, RAC3, FBXL20, EXOSC8, CD109, PRDM1, HNRNPA3, CFLAR, HLA-DRB3, KCNK10,
HTR7, MTCH2, SRY, S100A7A, GPR32, ZNF250, KHSRP, CEPT1, TGIF2, ZFR, FBN2, ACSL6, NXF1, GTF3A, RNF24, B3GAT2, CHI3L2, GZMH, ABCD3, HCAR1, PON2, PSME1, POLR2K, RNF34, PTRH2,
SLC36A2, ACTL6A, PIK3R6, FCGR2B, TNFSF12-TNFSF13, TSC1, SLC10A1, PCDHA10, HLA-DQB2, AADAC, PTGS2, DFFA, MKRN3, RTEL1-TNFRSF6B, IKZF4, TRIM17, RNF40, APBB3, LSM1, LAD1, TIPRL, IL7, NOS2, MGAT2, TUSC2,
NUP214, TMPO, CD81, APOBEC3F, DDX6, POLM, RP1, ASL, NOXA1, ANXA3, MTA3, ZFYVE9, MICA, PDE6G, ATPAF2, RHOT2, POFUT2, POP5, EME1, LPAR3, EWSR1, RHOJ, ADI1, EXOSC1, CXCR6,
ZNF514, IRF2BPL, ZNF665, RAB11FIP4, GABRA3, SPIB, PSMC5, ANAPC2, RTRAF, EP300, POLR3G, HUWE1, UBE2J1, PHF5A, ASMTL, SLU7, USP17L3, CACNA2D4, YEATS4, BTNL3, GSTP1, SNAPC2, CENPN, IRF1, WBP11,
SRRM1, IL12A, DEPP1, HSDL2, B3GNT2, SLC26A1, PARP14, DHX38, ZP2, TGFB1I1, MSL2, GGH, HNRNPA3P1, XPR1, USP17L1, HADHB, UBE2D3, P2RX2, IKBKG, SLC3A2, RABIF, LAPTM4A, RIN2, PCDHA11, YWHAZ,
TRAIP, RAPSN, CDS1, BATF2, RFC1, JUP, IFI30, CDH3, IFIT3, THAP12, COQ3, USP9X, ABCB9, MAT2B, KCNIP4, PLPP1, HNRNPA1L2, EGLN2, GPR143, DYNLL1, ZNF729, ZNF433, TOP2A, RNF7, PPP2CA,
TSC2, DDX21, MFHAS1, POLD4, PTPRM, EFNA2, ADGRD1, GPRC5C, RNPS1, SPSB1, KLF10, POLR2H, NFRKB, OR2G3, NUP107, DHX8, CYSLTR1, ATP2C1, CCL26, UBL3, MMP14, CLDN3, ARHGDIG, OLFML2B, GFUS,
ETFDH, PSMC6, OR7A5, POLA1, MBD2, ZSCAN20, KCNH3, U2SURP, PARP8, GPR132
